Organism: Escherichia coli K-12 MG1655
Source: iModulonDB, dataset precise278
Method: independent component analysis of an RNA expression compendium
Expression variance explained: 0.00%

Member genes:
- caiF (b0034): DNA-binding transcriptional activator CaiF [Transcription]
- cyoD (b0429): cytochrome bo3 ubiquinol oxidase subunit 4 [Energy production and conversion]
- cyoC (b0430): cytochrome bo3 ubiquinol oxidase subunit 3 [Energy production and conversion]
- cyoB (b0431): cytochrome bo3 ubiquinol oxidase subunit 1 [Energy production and conversion]
- cyoA (b0432): cytochrome bo3 ubiquinol oxidase subunit 2 [Energy production and conversion]
- cydA (b0733): cytochrome bd-I ubiquinol oxidase subunit I [Energy production and conversion]
- cydB (b0734): cytochrome bd-I ubiquinol oxidase subunit II [Energy production and conversion]
- modA (b0763): molybdate ABC transporter periplasmic binding protein [Inorganic ion transport and metabolism]
- hyaA (b0972): hydrogenase 1 small subunit [Energy production and conversion]
- hyaB (b0973): hydrogenase 1 large subunit [Energy production and conversion]
- hyaC (b0974): hydrogenase 1 cytochrome b subunit [Energy production and conversion]
- hyaD (b0975): putative hydrogenase 1 maturation protease HyaD [Post-translational modification, protein turnover,and chaperones]
- hyaE (b0976): putative HyaA chaperone [Function unknown]
- hyaF (b0977): protein HyaF [Energy production and conversion]
- appC (b0978): cytochrome bd-II ubiquinol oxidase subunit I [Energy production and conversion]
- appB (b0979): cytochrome bd-II ubiquinol oxidase subunit II [Energy production and conversion]
- ndh (b1109): NADH:quinone oxidoreductase II [Energy production and conversion]
- ompW (b1256): outer membrane protein W [Cell wall/membrane/envelope biogenesis]
- grcA (b2579): stress-induced alternate pyruvate formate-lyase subunit [Function unknown]
- hycF (b2720): formate hydrogenlyase subunit HycF [Energy production and conversion]
- hycA (b2725): regulator of the transcriptional regulator FhlA [Transcription]
- yghW (b2998): DUF2623 domain-containing protein YghW [Function unknown]
- nrfA (b4070): cytochrome c552 nitrite reductase [Energy production and conversion]
- nrfB (b4071): periplasmic nitrite reductase penta-heme c-type cytochrome [Energy production and conversion]
- nrfD (b4073): putative menaquinol-cytochrome c reductase subunit NrfD [Inorganic ion transport and metabolism]

iModulon: ArcA-2 iModulon
Regulator: ArcA
Function: Electron Transport Chain
Category: Energy Metabolism
Overlap with the known regulon: precision 84%, recall 5%
